Cell type: Cancer Stem cell, Colorectum, Colorectal cancer
Species: Homo sapiens
Database: CellMarker 2.0
Papers: Colorectal Cancer Stem Cell States Uncovered by Simultaneous Single-Cell Analysis of Transcriptome and Telomeres. Advanced science (Weinheim, Baden-Wurttemberg, Germany) 2021 (PMID 33898197)
Tissue: Colorectum
Condition: Colorectal cancer

Marker genes (1):
- LGR5 (leucine rich repeat containing G protein-coupled receptor 5): experiment (PMID 33898197)
